Organism: Arabidopsis thaliana
Source: Gene Ontology annotations
Aspect: molecular function
Evidence codes: IBA biological aspect of ancestor; IDA direct assay; IEA electronic annotation

Genes annotated directly (2):
- AT3G14890 (phosphoesterase): enables, IEA; IBA
- AT4G36050 (endonuclease/exonuclease/phosphatase family protein): enables, IDA PMID:30135084

GO term: polynucleotide 3'-phosphatase activity
Catalysis of the reaction: a 3'end (2'-deoxyribonucleotide 3'-phosphate)-DNA + H2O = a 3'-end 2'-deoxyribonucleotide-DNA + phosphate.
Identifier: GO:0046403
Parent terms: is a phosphatase activity
